Organism: Homo sapiens
Source: Enrichr library Rummagene signatures
Set type: gene sets mined from supplementary tables of open-access papers
Resource: https://rummagene.com/

Labelled up (30):
- CDH11 (cadherin 11)
- COL6A3 (collagen type VI alpha 3 chain)
- COL11A1 (collagen type XI alpha 1 chain)
- VCAN (versican)
- THY1 (Thy-1 cell surface antigen)
- THBS2 (thrombospondin 2)
- BMP1 (bone morphogenetic protein 1)
- FN1 (fibronectin 1)
- SPP1 (secreted phosphoprotein 1)
- ADAMTS2 (ADAM metallopeptidase with thrombospondin type 1 motif 2)
- IGFBP7 (insulin like growth factor binding protein 7)
- COL8A1 (collagen type VIII alpha 1 chain)
- SERPINH1 (serpin family H member 1)
- FBN1 (fibrillin 1)
- COL12A1 (collagen type XII alpha 1 chain)
- COL3A1 (collagen type III alpha 1 chain)
- ASPN (asporin)
- BGN (biglycan)
- COL4A2 (collagen type IV alpha 2 chain)
- NID2 (nidogen 2)
- LGALS1 (galectin 1)
- TIMP1 (TIMP metallopeptidase inhibitor 1)
- COL10A1 (collagen type X alpha 1 chain)
- FAP (fibroblast activation protein alpha)
- APOE (apolipoprotein E)
- SPARC (secreted protein acidic and cysteine rich)
- COL5A2 (collagen type V alpha 2 chain)
- COL1A1 (collagen type I alpha 1 chain)
- COL5A1 (collagen type V alpha 1 chain)
- COL1A2 (collagen type I alpha 2 chain)

Gene set: PMC7378928-jcav11p4933.nxml--Up-regulated Genes
Study: PMC7378928
